# GO0070198 protein localization to chromosome telomeric region

Organism: Mus musculus
Source: miEAA, miRWalk GO mature

microRNAs (12):
mmu-miR-124-3p, mmu-miR-149-5p, mmu-miR-15a-5p, mmu-miR-17-5p, mmu-miR-181a-5p, mmu-miR-19b-3p, mmu-miR-24-3p, mmu-miR-26a-5p, mmu-miR-297a-5p, mmu-miR-340-5p, mmu-miR-7b-5p, mmu-miR-9-5p
